Organism: Homo sapiens
Source: Harmonizome
Gene-disease associations sourced from curated repositories, GWAS catalogues, animal models and the scientific literature

## Cranial Arteritis
Genes: MBL2, SMUG1

## Invasive Mucinous Lung Adenocarcinoma
Genes: EGFR, KRAS, NRG1

## Vaginal Clear Cell Adenocarcinoma
Genes: TP53

## Severe Epstein Barr Virus Infection
Genes: ABO

## Trisomy 18 And Trisomy 13
Genes: ADAM12

## Reticular Oral Lichen Planus
Genes: TRIM21

## Ventricular Dyssynchrony
Genes: ANXA5

## Organized Pneumonia
Genes: ALB, CCL2, CXCL11, CXCR3, IL17A, TRIM21

## Chromosome 8, Monosomy 8P23 1
Genes: GATA4

## Esophageal Erosions
Genes: CYP2C19

## Hepatic Adenomas, Familial
Genes: HNF1A

## Chronic Peptic Ulcer
Genes: KRT18

## Familial Multiple Coagulation Factor Deficiency
Genes: LMAN1, MCFD2

## Infantile Atopic Dermatitis
Genes: FLG

## Diaphyseal Dysplasia
Genes: TBXAS1, TMEM165

## Acute Diverticulitis
Genes: CRP, MAPK8IP2, PHOX2B, SERPINA1, SLC6A4

## Ovarian Carcinoid Tumor
Genes: PYY

## Atypical Subacute Thyroiditis
Genes: SMUG1

## Sarcoma Of Vulva
Genes: SMARCB1

## Suppurative Cholangitis
Genes: FOXO3

## Succinate-Coa Ligase Deficiency
Genes: SUCLA2, SUCLG1

## Divided Left Atrium
Genes: HYAL2

## Webbed Penis
Genes: KLHL7, NACC1

## Calcification Of Muscle
Genes: ADAMTS7, DPEP1, NR0B2, PTPN6

## Familial Waldenstrom'S Macroglobulinaemia
Genes: MYD88

## Shunt Infection
Genes: CRP, CSF2, IL1B, LAMC2, TNF

## Induced Apnea
Genes: BCHE, PIEZO2

## Prosthetic Valve Endocarditis
Genes: APC, NLRP6, SMUG1

## Aml M5B
Genes: ARHGAP26, CREBBP, IL6, KAT6B, KMT2A, RUNX1

## Oligomeganephronic Hypoplasia Of Kidney
Genes: BCL2, PAX2


Collection: DisGeNET Gene-Disease Associations
